UDP-D-xylose biosynthetic process
Xenopus laevis, Gene Ontology annotations

The chemical reactions and pathways resulting in the formation of UDP-D-xylose, uridinediphosphoxylose, a substance composed of xylose in glycosidic linkage with uridine diphosphate.

Identifier: GO:0033320
Synonyms: UDP-D-xylose anabolism; UDP-D-xylose biosynthesis; UDP-D-xylose formation; UDP-D-xylose synthesis
Parent terms: is a nucleotide-sugar biosynthetic process; is a UDP-D-xylose metabolic process
Aspect: biological process
Evidence codes: IEA electronic annotation

Genes annotated directly (2):
- uxs1.L (UDP-glucuronate decarboxylase 1 L homeolog): acts upstream of or within, IEA
- uxs1.S (UDP-glucuronate decarboxylase 1 S homeolog): acts upstream of or within, IEA
